apparent mineralocorticoid excess syndrome
Mus musculus, Alliance of Genome Resources disease annotations

A steroid inherited metabolic disorder characterized by decreased conversion of biologically active cortisol to inactive cortisone resulting in low aldosterone levels, metabolic alkalosis, hypernatremia, hypokalemia and early-onset severe hypertension that has material basis in homozygous or compound heterozygous mutation in the HSD11B2 gene on chromosome 16.

Identifier: DOID:4367
Synonyms: 11-beta-hydroxysteroid dehydrogenase deficiency type 2; AME; AME1; apparent mineralocorticoid excess; cortisol 11-beta-ketoreductase deficiency; HSD11B2-RELATED CONDITION
Parent terms: is a steroid inherited metabolic disorder; is a syndrome; is a adrenal gland hyperfunction
Evidence codes: IEA electronic annotation

Associated genes (1):
- Hsd11b2 (hydroxysteroid 11-beta dehydrogenase 2): implicated via orthology, IEA based on HSD11B2 (Hsa)
